electron transport coupled proton transport
Caenorhabditis elegans, Gene Ontology annotations

The transport of protons against an electrochemical gradient, using energy from electron transport.

Identifier: GO:0015990
Parent terms: is a energy coupled proton transmembrane transport, against electrochemical gradient
Aspect: biological process
Evidence codes: IBA biological aspect of ancestor

Genes annotated directly (3):
- ND4 (NADH dehydrogenase subunit 4): involved in, IBA
- nduf-7 (putative NADH dehydrogenase): involved in, IBA
- ND5 (NADH dehydrogenase subunit 5): involved in, IBA
